Gene list: GOBP_NEGATIVE_REGULATION_OF_T_CELL_MEDIATED_CYTOTOXICITY
Species: Homo sapiens
Database: MSigDB 2026.2.Hs, GO biological process
Description: negative regulation of T cell mediated cytotoxicity
Exact source: GO:0001915

Members (8):
CEACAM1, FCGR2B, HLA-G, KLRC1, KLRD1, LILRB1, NCKAP1L, PTPRC
